Organism: Homo sapiens
Source: HumanCyc, ConsensusPathDB

Genes (5):
GSTZ1, HGD, HPD, FAH, TAT

Pathway: tyrosine degradation
